Organism: Homo sapiens
Source: Gene Ontology annotations
Aspect: biological process
Evidence codes: IDA direct assay; IMP mutant phenotype

Genes annotated directly (15):
- LACRT (lacritin): involved in, IDA PMID:11419941
- VEGFB (vascular endothelial growth factor B): involved in, IDA PMID:11122379
- FGF7 (fibroblast growth factor 7): involved in, IDA PMID:17449030
- IL11 (interleukin 11): acts upstream of or within, IDA PMID:7508917
- OSM (oncostatin M): acts upstream of or within, IDA PMID:7508917
- ANGPT4 (angiopoietin 4): involved in, IDA PMID:15851516
- BANK1 (B cell scaffold protein with ankyrin repeats 1): involved in, IMP (has input ITPR2) PMID:11782428
- IL15 (interleukin 15): involved in, IDA PMID:15123770
- IL6 (interleukin 6): acts upstream of or within, IDA PMID:7508917
- LIF (LIF interleukin 6 family cytokine): acts upstream of or within, IDA PMID:7508917
- ANGPT1 (angiopoietin 1): involved in, IDA PMID:15851516; IDA PMID:19689429
- CD80 (CD80 molecule): involved in, IDA PMID:9915850
- TNK2 (tyrosine kinase non receptor 2): involved in, IDA PMID:10587647
- FGF10 (fibroblast growth factor 10): involved in, IDA PMID:17449030
- CSPG4 (chondroitin sulfate proteoglycan 4): involved in, IDA PMID:10587647

Further genes annotated to more specific terms (38):
ABI1, ARL2BP, CASS4, CNTF, CSF1R, CTF1, DOK7, ERBB4, FGFR3, FLT3, HES1, IFNG, IFNL1, IL10, IL10RA, IL10RB, IL12A, IL13, IL13RA1, IL18, IL20, IL21, IL2RG, IL31RA, IL4,
IL4R, JAK2, KIT, LILRA5, NEDD9, NRG1, PARP14, PARP9, PIBF1, SRCIN1, TNFRSF18, TNFSF18, UNC119

GO term: positive regulation of peptidyl-tyrosine phosphorylation
Any process that activates or increases the frequency, rate or extent of the phosphorylation of peptidyl-tyrosine.
Identifier: GO:0050731
Synonyms: up regulation of peptidyl-tyrosine phosphorylation; up-regulation of peptidyl-tyrosine phosphorylation; upregulation of peptidyl-tyrosine phosphorylation
Parent terms: is a positive regulation of protein phosphorylation; is a regulation of peptidyl-tyrosine phosphorylation
Regulates: positively regulates peptidyl-tyrosine phosphorylation
Child terms with annotated genes: positive regulation of tyrosine phosphorylation of STAT protein (31); positive regulation of protein tyrosine kinase activity (8); positive regulation of peptidyl-tyrosine autophosphorylation (1)
